PD183075
Homo sapiens, Probes & Drugs

Targets (4):
- CASP6 (caspase 6): biochemical pActivity 5.67
- DUSP3 (dual specificity phosphatase 3): biochemical pActivity 5.46
- NSD2 (nuclear receptor binding SET domain protein 2): biochemical pActivity 5.19
- PTPN11 (protein tyrosine phosphatase non-receptor type 11): biochemical pActivity 5.98
